Human adenovirus 61 E2A DNA binding protein
Homo sapiens, Enrichr library Virus-Host PPI P-HIPSTer 2020

Set type: human proteins that interact, or are predicted to interact, with a virus or viral protein
Resource: http://phipster.org/

Genes (24):
APP, BAG3, CDC23, CDK2, CHERP, CSNK2A1, CTNNB1, EP300, GRB2, MACF1, NPM1, PARP1, SFN, SRC, STAT1, TRIB3, UBC, UBD, YWHAB, YWHAE, YWHAG, YWHAH, YWHAQ, YWHAZ
